Human papillomavirus type 30 early protein (gene: E6)
Homo sapiens, Enrichr library Virus-Host PPI P-HIPSTer 2020

Set type: human proteins that interact, or are predicted to interact, with a virus or viral protein
Resource: http://phipster.org/

Genes (14):
STAT1 YWHAG STAT3 YWHAZ YWHAQ YWHAB ESR1 GRB2 APP SFN YWHAE BAG3 SRC YWHAH
